Organism: Homo sapiens
Source: miEAA, GO Annotations indirect mature

microRNAs (2):
hsa-miR-335-5p, hsa-miR-421

microRNA set: aminomethyltransferase activity (GO:0004047)
